Organism: Homo sapiens
Source: Enrichr library Rare Diseases AutoRIF Gene Lists
Set type: genes associated with a disease
Resource: https://amp.pharm.mssm.edu/geneshot/

Genes (45):
ABCG2 AGT BMP1 BMP6 BMP7 CFL1 COL1A1 COL1A2 COL2A1 CPO CREB3L1 CRTAP DCN DDIT3 F2 FGFR3 FKBP10 HP IBSP IFITM5 IGF1R LOX MBP NPPA P3H1
PLOD2 PLS3 PPIB PRELP PRPSAP1 PRPSAP2 PTH RAN SEC24D SERPINF1 SERPINH1 SFN SLC22A12 SP6 SP7 SPARC SPP1 TMEM38B WNT1 ZPBP2

Gene set: Brittle bone syndrome lethal type
